microRNA set: GO0016936 galactoside binding
Species: Mus musculus
Database: miEAA, miRWalk GO mature

microRNAs (4):
mmu-miR-15a-5p, mmu-miR-340-5p, mmu-let-7b-5p, mmu-miR-26a-5p
